POLR2B
Homo sapiens, Harmonizome dataset Pathway Commons Protein-Protein Interactions

polymerase (RNA) II (DNA directed) polypeptide B, 140kDa. This gene encodes the second largest subunit of RNA polymerase II (Pol II), a DNA-dependent RNA polymerase that catalyzes the transcription of DNA into precursors of mRNA, snRNA and microRNA. This subunit and the largest subunit form opposite sides of the center cleft of Pol II. Deletion of the flap loop region of this subunit results in a decrease in the rate of transcriptional elongation. Alternative splicing results in multiple transcript variants. [provided by RefSeq, Dec 2014] (NCBI Entrez Gene Database, 5431)

Link: http://www.ncbi.nlm.nih.gov/gene/5431
Set type: interacting protein
Association: protein-protein associations from low-throughput or high-throughput protein-protein interaction data
Measurement: association by data aggregation

Genes (1226):
AASS, ABCB7, ABCE1, ABCF1, ABT1, ACACA, ACIN1, ACLY, ACOT8, ACOT9, ACSL1, ACSL3, ACSL4, ACTL6A, ADNP, AFF1, AFF4, AFG3L2, AGBL1, AGPS, AHCTF1, AHCY, AHNAK, AIFM1, AIMP1,
AIMP2, AIRE, AKAP1, AKAP8, AKAP8L, ALDH18A1, ALDH1B1, ALDH3A2, ALYREF, AMOTL1, ANAPC1, ANAPC2, ANAPC5, ANXA2, AP2A1, APEX1, API5, APMAP, ARF4, ARFGEF1, ARFGEF2, ARHGEF2, ARID1A, ARL1, ARL8B,
ARRB1, ASF1A, ASPH, ASS1, ATAD2, ATAD3A, ATAD3B, ATG2B, ATP1A1, ATP1B3, ATP2A2, ATP2A3, ATP2B4, ATP5F1A, ATP5F1B, ATP5F1C, ATP5F1D, ATP5MF, ATP5PB, ATP5PD, ATP5PO, ATP6V1B2, ATR, ATXN2L, AUH,
AUP1, B3GNT1, BAG2, BARD1, BAZ1B, BCAP31, BCAS2, BCLAF1, BCR, BDH1, BRCA1, BTF3, BUD23, BUD31, BYSL, C10orf90, C19orf53, C1QBP, CAD, CALM1, CALU, CAMK2G, CAND1, CANX, CAPRIN1,
CAVIN1, CAVIN3, CCAR1, CCDC124, CCDC86, CCDC88C, CCN1, CCNC, CCNH, CCNT1, CCNT2, CCT2, CCT3, CCT4, CCT5, CCT6A, CCT7, CCT8, CDC23, CDC42, CDC5L, CDIPT, CDK1, CDK12, CDK19,
CDK20, CDK2AP1, CDK7, CDK8, CDK9, CEBPZ, CELF1, CEPT1, CERS1, CHCHD1, CHD3, CHD4, CHD6, CHD9, CHERP, CHLSN, CHTF18, CIP2A, CIRBP, CKAP4, CKAP5, CLCC1, CLN6, CLPB, CLPTM1,
CLPX, CMSS1, CNNM3, CNP, COL17A1, COLGALT1, COMT, COPA, COPB1, COPB2, COPG1, COPG2, COXFA4, CPSF1, CPSF2, CPSF6, CPSF7, CPT1A, CRYBG1, CSDE1, CSE1L, CSNK2B, CSTF1, CSTF2, CSTF3,
CTDP1, CTNND1, CUL1, CUL3, CUL5, CWF19L1, CYB5R3, CYB5R4, CYP51A1, DAP3, DARS1, DARS2, DAZAP1, DBR1, DCD, DCTN1, DDB1, DDOST, DDRGK1, DDX1, DDX17, DDX18, DDX20, DDX21, DDX23,
DDX27, DDX31, DDX39B, DDX3X, DDX3Y, DDX4, DDX46, DDX47, DDX5, DDX50, DDX52, DDX54, DDX55, DDX56, DDX6, DHCR7, DHRS2, DHRS7, DHRS7B, DHX15, DHX16, DHX30, DHX38, DHX9, DIAPH1,
DICER1, DIMT1, DIS3, DKC1, DNAJA1, DNAJA2, DNAJA3, DNAJB11, DNAJB12, DNAJB2, DNAJB6, DNAJC9, DNALI1, DNM2, DNTTIP2, DPM1, DPY30, DRG1, DUS3L, DYNC1H1, DYNC1I2, DYNC1LI1, DYNC1LI2, EAF1, EAF2,
EBNA1BP2, EEF1A1, EEF1A1P5, EEF1A2, EEF1B2, EEF1D, EEF1E1, EEF1G, EEF2, EFTUD2, EHHADH, EIF2S1, EIF2S2, EIF2S3, EIF3A, EIF3B, EIF3C, EIF3D, EIF3E, EIF3F, EIF3G, EIF3H, EIF3I, EIF3K, EIF3L,
EIF3M, EIF4A1, EIF4B, EIF4E, EIF4ENIF1, EIF4G1, EIF4H, EIF5B, ELAVL1, ELL, ELL2, ELP1, EMD, EMG1, EML4, EP400, EPB41L1, EPHX1, EPRS1, ERC1, ERCC1, ERCC2, ERCC3, ERCC4, ERCC5,
ERCC6, ERCC8, ERH, ERLIN2, ESF1, ESYT1, ESYT2, ETFA, ETV5, EWSR1, EXOC4, EXOSC4, EXOSC5, EXOSC6, FAF2, FAM120A, FANCD2, FANCI, FAR1, FARP1, FASN, FASTKD2, FBL, FBXO6, FBXW7,
FBXW8, FDFT1, FEN1, FGFBP1, FIP1L1, FKBP8, FMR1, FN1, FUBP1, FUBP3, FUS, FXR1, G3BP1, G3BP2, GANAB, GCDH, GCFC2, GCN1, GDPD1, GEMIN2, GEMIN4, GEMIN5, GLUD1, GNL3, GNPAT,
GOLGA2, GPAT4, GPKOW, GPN1, GPN3, GRWD1, GSK3B, GTF2B, GTF2F1, GTF2F2, GTF2H1, GTF2H2, GTF2H3, GTF2H4, GTF2I, GTF3C1, GTF3C2, GTF3C3, GTF3C4, GTPBP1, GTPBP10, GUF1, GVINP1, H1-1, H1-10,
H1-2, H1-3, H1-4, H1-5, H2AC6, H2BC13, H2BC17, H3-3A, H3-4, H3C2, H4C6, HACD3, HACL2, HADHA, HADHB, HASPIN, HAUS5, HAUS7, HAX1, HBD, HCFC1, HDAC1, HDAC11, HDAC2, HDAC6,
HDLBP, HEATR1, HECTD1, HECW2, HELLS, HEXIM1, HEXIM2, HHIP, HIGD1A, HJURP, HKDC1, HLA-C, HM13, HMGB1, HMGB2, HMGB3, HNF4A, HNRNPA0, HNRNPA1, HNRNPA2B1, HNRNPA3, HNRNPAB, HNRNPC, HNRNPD, HNRNPDL,
HNRNPF, HNRNPH1, HNRNPH2, HNRNPH3, HNRNPK, HNRNPL, HNRNPLL, HNRNPM, HNRNPR, HNRNPU, HNRNPUL1, HNRNPUL2, HPSE, HS2ST1, HSD17B12, HSD17B4, HSDL2, HSP90AA1, HSP90AB1, HSP90B1, HSPA1B, HSPA1L, HSPA4, HSPA8, HSPA9,
HSPB1, HSPD1, HSPH1, HTATSF1, HUWE1, IARS1, IDH3A, IDH3B, IDH3G, IFI16, IGF2BP1, IGF2BP2, IGF2BP3, IK, IKBKG, IKZF1, ILF2, ILF3, ILK, IMP3, IMPDH2, INTS1, INTS10, INTS12, INTS2,
INTS3, INTS5, INTS6, IPO13, IPO4, IPO7, IPO8, IPO9, IQGAP1, IQGAP2, IQGAP3, IRAK1, IRS4, ITCH, KANSL3, KARS1, KCTD12, KDM1A, KHDRBS1, KHSRP, KIF5B, KLHDC2, KPNA2, KPNA4, KPNB1,
LAD1, LARP1, LARP4, LARS1, LDHA, LDHB, LETM1, LIG3, LIMS1, LIMS2, LIN7C, LMAN2, LMBR1, LMNA, LMNB1, LONP1, LPCAT1, LRPPRC, LRRC47, LRRC59, LSG1, LSM14A, LSM2, LSM3, LSM6,
LSM7, LUC7L, LUC7L2, LUC7L3, LZTR1, MACC1, MAGED1, MAGI2, MAIP1, MAN1B1, MAP4, MAPKAP1, MARCKS, MARK2, MARS1, MATR3, MAX, MCCC2, MCM2, MCM3, MCM4, MCM5, MCM6, MCM7, MDC1,
MDN1, ME2, MED1, MED10, MED11, MED12, MED13, MED13L, MED14, MED15, MED16, MED17, MED18, MED19, MED20, MED21, MED22, MED23, MED24, MED25, MED26, MED27, MED28, MED29, MED30,
MED31, MED4, MED6, MED7, MED8, MED9, MEN1, METTL3, MGME1, MICU1, MLF2, MMS19, MNAT1, MOGS, MON2, MPG, MPHOSPH10, MRM1, MRPL11, MRPL12, MRPL40, MRPL48, MRPL9, MRPS11, MRPS12,
MRPS14, MRPS16, MRPS18B, MRPS18C, MRPS2, MRPS22, MRPS23, MRPS27, MRPS28, MRPS31, MRPS34, MRPS35, MRPS7, MRPS9, MSH2, MSH3, MSH6, MTDH, MTFMT, MTHFD1, MTREX, MTX1, MYBBP1A, MYC, MYCBP2,
MYH9, MYO5C, MYO9A, MYO9B, NAA38, NARS1, NARS2, NASP, NAT10, NCAPD3, NCLN, NDUFA10, NDUFA5, NDUFA8, NDUFS1, NDUFS2, NDUFS3, NEDD4, NEDD8, NEK9, NELFA, NELFB, NELFCD, NELFE, NIPSNAP1,
NLRX1, NME1, NME2, NMT1, NOA1, NOC3L, NOC4L, NOL8, NOLC1, NOMO1, NONO, NOP14, NOP16, NOP2, NOP53, NOP56, NOP58, NOP9, NPM1, NSDHL, NSUN2, NTPCR, NUCLEOLIN, NUDT21, NUFIP2,
NUMA1, NUP133, NUP153, NUP205, NUP210, NUP85, NUP93, NUP98, NUSAP1, NXF1, OAT, OBI1, OCIAD2, OGT, OSBPL8, P3H1, P4HA1, P4HB, PABPC1, PABPN1, PARP1, PARVA, PARVB, PAXBP1, PCBP1,
PCBP2, PCMT1, PCNA, PDCD11, PECR, PEG10, PEG3, PELO, PES1, PFKP, PGAM5, PGD, PGRMC1, PGRMC2, PHF5A, PHGDH, PHIP, PIKFYVE, PIP4K2A, PKP3, PLEC, PLK1, PLOD1, PLOD3, PLRG1,
PML, PNKD, PNN, PNO1, PNPLA6, POLD1, POLD3, POLDIP3, POLE, POLR1A, POLR1C, POLR1G, POLR2A, POLR2C, POLR2D, POLR2E, POLR2F, POLR2G, POLR2H, POLR2I, POLR2J, POLR2K, POLR2L, POLR3A, POLR3C,
POLR3D, POLR3F, POLRMT, POP1, POP5, PPAN, PPIG, PPIL4, PPP1CA, PPP1R10, PPP6C, PPP6R1, PPP6R3, PPT1, PRDX1, PRDX2, PRDX4, PRKAR2A, PRKDC, PRMT1, PRMT5, PRP4K, PRPF19, PRPF3, PRPF31,
PRPF4, PRPF6, PRPF8, PRRC2C, PSIP1, PSMA1, PSMA2, PSMA3, PSMA4, PSMA5, PSMA7, PSMB1, PSMB2, PSMB3, PSMB4, PSMB5, PSMC1, PSMC2, PSMC3, PSMC4, PSMC6, PSMD1, PSMD12, PSMD2, PSMD3,
PSMD4, PSME4, PSPC1, PTBP1, PTBP3, PTCD3, PTGES2, PTOV1, PTPN1, PTPN14, PTRH2, PUF60, PUS1, PUS7, PYCR2, PYCR3, QARS, RAB11A, RAB14, RAB2A, RAB4A, RAB5B, RAB5C, RAB6A, RAB7A,
RAB8A, RABEP2, RAD21, RAD23B, RAD51, RAF1, RAI14, RANBP2, RANBP9, RANGAP1, RAPGEF2, RARS1, RARS2, RB1, RBBP4, RBBP7, RBM10, RBM12B-AS1, RBM14, RBM15, RBM17, RBM19, RBM22, RBM26, RBM27,
RBM28, RBM3, RBM34, RBM39, RBM42, RBMX, RCC1, RCN1, RCN2, RCOR2, RDH11, RDH13, RECQL, RECQL5, RFC2, RFC3, RFC4, RFC5, RHOT1, RHOT2, RIF1, RNF2, RNGTT, RNH1, RNMT,
RNPS1, ROCK2, RPAP1, RPAP2, RPAP3, RPL10, RPL14, RPL15, RPL17, RPL18, RPL19, RPL21, RPL22, RPL23, RPL23A, RPL24, RPL26, RPL26L1, RPL27, RPL27A, RPL3, RPL31, RPL32, RPL35, RPL36A,
RPL38, RPL4, RPL5, RPL6, RPL7, RPL7A, RPL8, RPLP1, RPLP2, RPN1, RPN2, RPP30, RPP38, RPS10, RPS11, RPS12, RPS13, RPS14, RPS15, RPS15A, RPS17, RPS18, RPS2, RPS23, RPS24,
RPS25, RPS26, RPS27, RPS28, RPS29, RPS3, RPS3A, RPS4X, RPS4Y1, RPS6, RPS7, RPS8, RPS9, RPSA, RRP12, RRS1, RSL1D1, RSU1, RTCA, RTCB, RTN4, RTRAF, RUNX1, RUVBL1, RUVBL2,
S100A10, SACM1L, SAFB2, SARNP, SARS1, SART1, SCAF4, SCAMP3, SCCPDH, SCFD1, SCO2, SDF4, SEC16A, SEC22B, SEC24C, SEC31A, SEC61A1, SEM1, SEPTIN2, SEPTIN7, SEPTIN9, SERBP1, SERPINA12, SF3A1, SF3A2,
SF3A3, SF3B1, SF3B2, SF3B3, SF3B4, SF3B5, SFPQ, SGPL1, SHMT2, SHOC2, SIN3A, SKP1, SLC1A3, SLC25A1, SLC25A11, SLC25A12, SLC25A13, SLC25A3, SLC25A42, SLC25A5, SLC3A2, SLC7A5, SLIRP, SLIT2, SLTM,
SMARCA5, SMARCC1, SMC1A, SMC2, SMC3, SMC4, SMN2, SMU1, SND1, SNRNP200, SNRNP70, SNRPA, SNRPA1, SNRPB, SNRPB2, SNRPC, SNRPD1, SNRPD2, SNRPD3, SNRPE, SNU13, SNW1, SON, SOX15, SPAG17,
SPAG5, SPATA7, SPATS2L, SPTLC1, SPTLC2, SQOR, SQSTM1, SREK1, SRP14, SRP68, SRP72, SRP9, SRPRA, SRPRB, SRRM2, SRSF1, SRSF11, SRSF2, SRSF3, SRSF4, SRSF5, SRSF6, SRSF7, SRSF9, SSB,
SSBP1, SSR1, SSR4, STAG1, STRAP, STT3A, STT3B, STUB1, SUB1, SUCLA2, SUCLG1, SUGT1, SUMO2, SUPT16H, SUPT5H, SUPT6H, SUPV3L1, SUZ12, SYMPK, SYNCRIP, SYNE1, SYNE2, TADA2A, TAF1, TAF10,
TAF15, TAF2, TAF4, TAF4B, TAF5, TAF6, TAF7, TARDBP, TBC1D15, TBCD, TCEA1, TCOF1, TCP1, TDRD5, TECR, TET3, TFAM, TFB2M, TFG, TFIP11, TFPI, TFRC, THBS1, THRAP3, TIAL1,
TIMM50, TJP1, TJP2, TM9SF4, TMED9, TMEM109, TMEM161A, TMEM214, TMLHE, TMPO, TMX1, TNPO1, TOMM70, TOP1, TOP2A, TOR1AIP1, TOX4, TP53, TRABD, TRAFD1, TRAP1, TRIM25, TRIM28, TRIM29, TRIP13,
TRMT112, TRMT1L, TRMT2A, TRMT6, TRMT61A, TRRAP, TSLIG3A, TSLIG3B, TSN, TSR1, TTC27, TTF2, TTI1, TTN, TUBA1A, TUBA1B, TUBA1C, TUBA4A, TUBB, TUBB2A, TUBB4B, TUBB6, TUBG1, TUBGCP2, TUFM,
U2AF1, U2AF2, U2SURP, UBA52, UBAP2L, UBB, UBC, UBE3C, UBR2, UBR5, UBTF, UFL1, UNC45A, URI1, USP10, USP39, USP7, USP9X, UTP14A, UTP18, UTP3, UTP4, UTP6, VAC14, VARS2,
VAT1, VCP, VKORC1, VPS54, WBP2, WDR33, WDR36, WDR6, WDR74, WDR77, WDR82, WRNIP1, WWOX, XAB2, XPO1, XPO5, XPOT, XRCC5, XRCC6, XRN1, XRN2, YARS2, YBX1, YBX2, YBX3,
YLPM1, YME1L1, YTHDF3, YWHAB, YWHAE, YWHAG, YWHAQ, YWHAZ, ZBTB9, ZC3H11A, ZC3H13, ZC3H15, ZC3H4, ZC3HAV1, ZCCHC10, ZCCHC3, ZCCHC8, ZFP91, ZFR, ZMYM2, ZNF121, ZNF281, ZNF326, ZNF568, ZNF787,
ZSCAN1
